Set: PMC10087102-LSA-2023-02054 TableS3.xlsx-Overlap Protein Coding UP genes-Gene Name
Species: Homo sapiens
Database: Enrichr library Rummagene signatures
Study: PMC10087102
Set type: gene sets mined from supplementary tables of open-access papers
Resource: https://rummagene.com/

Labelled up (1184):
AARD, ABCA4, ABCA6, ABCA8, ABCA9, ABCB1, ABCB4, ABCD2, ABHD1, ABHD8, ABI3BP, ABLIM1, ABLIM3, ACADL, ACBD4, ACE, ACOXL, ACP3, ACSBG1, ACSM3, ACTA2, ACVR1C, ACVRL1, ADAM12, ADAMTS16,
ADAMTS18, ADAMTS19, ADAMTS8, ADCY7, ADGRG2, ADGRG6, ADM, ADORA1, ADRA1B, ADRB2, AFF2, AGBL1, AGRN, AHNAK2, AHR, AKAP6, ALDH1A2, ALOX12B, ALOX5, ALOXE3, ALPG, ALPI, ALPP, AMPD3, ANGPT1,
ANKK1, ANKRD24, ANKRD29, ANKRD31, ANKRD34B, ANKRD6, ANKS1B, ANO4, ANTXR2, ANXA3, ANXA4, ANXA9, AOAH, AP1S2, APBA1, APCDD1, APH1B, AQP4, AQP6, ARAP2, ARAP3, ARFGEF3, ARHGAP23, ARHGAP28, ARHGAP33,
ARHGEF10L, ARHGEF16, ARHGEF28, ARHGEF37, ARHGEF5, ARMC12, ARMC3, ARMCX2, ARSJ, ASTN1, ASXL3, ATG10, ATOH8, ATP12A, ATP2B3, ATP2C2, ATP6V1C2, ATP8B1, ATP8B4, AVPR1B, B3GALT5, BAALC, BARHL2, BASP1, BATF3,
BCHE, BCL11B, BCO1, BEST1, BEX1, BEX2, BHLHA15, BIK, BIRC3, BLNK, BMF, BMP2, BMP3, BMPR1B, BNC1, BRINP2, BSPRY, BTBD16, BTBD19, BTG2, BTG4, C1QL3, C1QL4, C1QTNF1, C1QTNF2,
C1R, C1RL, C2CD2, C2CD4A, CA12, CA2, CA4, CA8, CABCOCO1, CACNA2D3, CACNB1, CADPS, CADPS2, CALCR, CALCRL, CALHM5, CAMK1G, CAMK2B, CAMK4, CAPN13, CAPN8, CARD6, CASP8, CAST, CATSPERB,
CATSPERG, CAV1, CAV2, CCBE1, CCDC110, CCDC141, CCDC149, CCDC169-SOHLH2, CCDC175, CCDC177, CCDC178, CCDC192, CCDC3, CCDC33, CCDC68, CCDC80, CCDC9B, CCER2, CCN2, CCN3, CCND1, CCT6B, CD24, CD247, CD274,
CD36, CDA, CDC42BPG, CDCP1, CDH20, CDH3, CDK15, CDK18, CDK6, CDKN1A, CDO1, CEACAM1, CEACAM5, CEACAM6, CEACAM7, CEBPA, CELF2, CERKL, CFAP299, CFAP300, CFAP53, CFAP74, CGA, CGNL1, CGREF1,
CHMP4C, CHRD, CHRDL1, CHSY3, CKMT2, CLDN1, CLIC5, CLMP, CLSTN2, CLU, CLVS2, CMKLR2, CNGA1, CNNM1, CNTN1, COCH, COL12A1, COL14A1, COL19A1, COL25A1, COL28A1, COL4A3, COL4A4, COL4A5, COL4A6,
COL8A1, COLEC10, CPA6, CPED1, CPNE4, CPNE7, CPQ, CR1, CR1L, CR2, CRABP1, CREG2, CRIP3, CROCC, CRYBG1, CRYBG2, CRYL1, CSRNP3, CSRP1, CSTL1, CTNNA3, CTSZ, CTTNBP2, CXCL16, CXXC4,
CYFIP2, CYGB, CYP2C18, CYP2S1, CYP3A5, CYP4X1, CYS1, DACT1, DAPK2, DCDC2, DCHS2, DCLK1, DCLK3, DDR1, DDX60, DEPP1, DGKB, DHRS2, DHRS3, DLC1, DLGAP2, DLX4, DLX6, DMD, DMKN,
DMRT1, DMRTA1, DNAH17, DNAH2, DNAH5, DNAI3, DNAJC22, DNAJC5G, DOC2B, DPP4, DPY19L2, DPY19L2P1, DPY19L2P2, DPYD, DPYSL3, DRAM1, DRAXIN, DRC5, DSCAML1, DTNA, DUSP4, DUSP5, DUSP6, DYNC1I1, EBF2,
ECHDC2, ECHDC3, EDA2R, EDAR, EDARADD, EDIL3, EFCAB3, EFEMP1, EFHB, EFNA5, EGF, EGFLAM, EGR1, ELAPOR2, ELAVL4, ELL2, ELOVL7, ENC1, ENPEP, ENPP2, ENPP3, ENPP6, ENTPD1, ENTREP2, EPB41L4A,
EPCAM, EPDR1, EPHA3, EPHA5, EPHA6, EPHA7, EPM2AIP1, EPPK1, ERBB3, ERBB4, ERG, ESRP1, ESRP2, ESYT3, ETS1, ETV1, ETV5, EXD1, FA2H, FAIM2, FAM111A, FAM131B, FAM131C, FAM13C, FAM163A,
FAM20A, FAM221A, FANCF, FAS, FAT3, FAT4, FAXDC2, FBXO17, FBXO27, FBXO44, FBXO6, FEZF1, FGF1, FGF12, FGF13, FGF5, FGF9, FGL1, FIGNL2, FILIP1, FKBP9, FLRT2, FLT3, FMN1, FMNL1,
FOSL1, FOXA1, FOXN4, FREM1, FRMD5, FRMPD1, FRMPD2, FRMPD2B, FRMPD4, FST, FSTL4, FUT1, FXYD5, GADL1, GALC, GALNT14, GALNT3, GALNT5, GAREM2, GAS2, GAS2L2, GCNT2, GDNF, GEM, GFRA1,
GFRA2, GHR, GJB2, GLDN, GLIS1, GLIS3, GLRX, GLYAT, GMPR, GNG11, GNG2, GOLT1A, GPA33, GPC3, GPM6A, GPR173, GPR19, GPR37, GPR39, GPR85, GPRC5A, GPRIN3, GRAMD2A, GRAMD2B, GRB14,
GRB7, GREM1, GREM2, GRHL1, GRHL3, GRIA3, GRID2, GRIP1, GRM3, GRM5, GSAP, GSTO2, GSTT2, GSTT2B, GUCY1A2, GUCY2D, H2AC4, H2AC8, H2AJ, H6PD, HACD4, HAMP, HAND2, HDAC9, HES2,
HHAT, HHIP, HID1, HLA-DQB1, HLA-DQB2, HLA-DRB1, HLA-DRB3, HLA-DRB4, HLA-DRB5, HMCN1, HMGCLL1, HMGCS1, HOPX, HOXD1, HPGD, HPSE2, HS3ST1, HS3ST5, HS6ST3, HSBP1L1, HSPA2, HTR1D, HTR6, HTR7, ICA1,
IFI44L, IFIH1, IFNLR1, IGDCC4, IGFBP5, IGFBP7, IGFBPL1, IGSF10, IKZF2, IKZF3, IL12A, IL15, IL20RA, IMMP2L, INAVA, INPP4B, INPP5D, INSC, INSYN2B, IP6K3, IQCN, IRF4, IRF5, ISG20, ISM2,
ITGA2, ITGA4, ITGB8, ITPR1, JADE2, JAG1, JAKMIP2, JAM2, JCAD, JUP, KBTBD11, KCNB2, KCNH1, KCNH3, KCNJ2, KCNJ3, KCNJ5, KCNK1, KCNK2, KCNK6, KCNMA1, KCNMB3, KCNQ4, KCNS3, KHDC1,
KHDC1L, KIAA0040, KIAA0319, KIAA1217, KIAA2012, KIF19, KIRREL3, KLHDC8A, KLHDC9, KLHL14, KLHL15, KLHL3, KLHL32, KLRD1, KPNA7, KRT19, KRT8, L3MBTL4, LAMA4, LAMB1, LAMP3, LBH, LCN12, LCP1, LGALS3,
LGALS3BP, LGALS8, LGI2, LGR5, LGR6, LHFPL1, LHFPL4, LHX4, LHX8, LHX9, LIF, LIFR, LIMCH1, LIPG, LIPH, LMCD1, LMNTD1, LMOD1, LNX1, LRFN3, LRP1B, LRRC7, LRRC8D, LRRK1, LSAMP,
LSR, LTBP2, LURAP1L, LYPD5, LYPD6B, MAGI2, MAL2, MAML2, MAML3, MAN1C1, MANSC4, MAOA, MAP1LC3B, MAP1LC3B2, MAP2, MAP2K5, MAP4K1, MAP7, MAPK13, MAPK4, MARCHF10, MARVELD2, MARVELD3, MAST4, MAT1A,
MB21D2, MBP, MCC, MCTP1, MCTP2, MDFIC, ME3, MEF2C, MEIOC, MELTF, MET, MFAP2, MFSD6, MGMT, MGST1, MICOS10, MKRN3, MLH1, MLH3, MLKL, MLLT11, MLPH, MMP28, MOXD1, MPP7,
MPZL2, MRO, MTMR7, MTUS1, MVP, MX1, MX2, MYB, MYD88, MYH15, MYH7B, MYO10, MYO1H, MYO5B, MYO6, MYOM1, MYOM2, NAALAD2, NABP1, NALCN, NANOS3, NAV3, NCKAP5, NCMAP, NCOA7,
NDST4, NECAB1, NEDD4L, NEDD9, NEFL, NELL2, NFAM1, NFATC2, NFATC4, NFIB, NIBAN1, NKAIN2, NKX2-8, NLGN1, NLRC5, NLRP1, NME5, NMNAT3, NOL4, NOS1, NOX4, NPAS3, NPNT, NPPC, NPR1,
NPR2, NR2E3, NR3C1, NR3C2, NR5A2, NRCAM, NREP, NRG4, NRP2, NT5M, NTM, NTMT2, NTN4, NWD2, NXPH2, NYNRIN, OCIAD2, OLFM2, OLFML2B, OPCML, OR2J1, OR2J2, OR2J3, OSMR, OSR1,
OSTN, OTOF, OTOGL, OTULINL, OVOL2, P2RX7, P3H2, P4HTM, PACSIN1, PADI2, PAK5, PALMD, PAPLN, PAPPA, PAPPA2, PAPSS2, PAQR5, PAQR9, PARD3B, PARM1, PARP12, PARP14, PARP8, PATL2, PAX9,
PCDH15, PCED1B, PCK1, PCP4L1, PDE10A, PDE11A, PDE1A, PDE4D, PDE7B, PDE8B, PDGFD, PDGFRL, PDK4, PDPN, PDZRN4, PEG10, PGR, PHACTR1, PHLDA3, PIEZO2, PIGV, PIK3AP1, PIK3R5, PKIA, PKIB,
PLAAT1, PLAC1, PLBD1, PLCL1, PLD1, PLEK2, PLEKHA6, PLEKHA7, PLEKHF1, PLEKHG1, PLEKHG2, PLEKHN1, PLK2, PLK3, PLP2, PLPP2, PLXDC1, PLXNA2, PLXNA4, PMAIP1, PNMA2, POU2AF1, POU2AF3, POU6F2, PPARGC1A,
PPEF1, PPFIA2, PPL, PPM1H, PPP1R14C, PPP1R1A, PPP1R1C, PPP1R36, PPP1R9A, PPP2R2B, PRDM13, PRDM8, PRELID2, PRICKLE2, PRIMPOL, PRKCH, PRKG1, PRLR, PROCR, PROM2, PROX1, PRR16, PRRT3, PRRX2, PRSS12,
PRSS16, PRSS23, PRUNE2, PSG1, PSG3, PSG4, PSG6, PSG7, PSG8, PSG9, PTCHD1, PTCHD4, PTGER2, PTGR1, PTPN20, PTPN6, PTPRB, PTPRD, PTPRK, PTPRR, PTPRZ1, QPCT, QRFPR, RAB27B, RAB38,
RAD21L1, RAI2, RAPGEF3, RARB, RASAL1, RASGRF2, RASGRP1, RASGRP3, RASL10B, RASSF5, RASSF6, RASSF9, RAX, RBM24, RBMS3, RBP7, RCAN2, RCN3, RCOR2, RDH16, REEP2, RERG, RETREG1, RFFL, RFTN1,
RFX6, RGS16, RGS2, RGS3, RGS6, RGS7, RGS7BP, RGS9, RHOBTB1, RIC3, RIMS1, RIMS2, RIOX1, RNF122, RNF128, RNF144B, RNF152, RNF180, RNF213, RNLS, ROR2, RPGRIP1, RPH3AL, RPS27L, RSPO2,
RUNX2, RUNX3, RYR1, RYR2, S100Z, S1PR1, SACK1B, SACK1H, SAMD4A, SAT1, SCARA5, SCIN, SCN1A, SCN2A, SCN3A, SCN9A, SELENBP1, SELENOP, SEMA3A, SEMA3B, SEMA3D, SEMA3E, SEMA5B, SEMA6B, SEMA6D,
SERTAD1, SETBP1, SFRP4, SFXN3, SGCE, SGPP2, SH3GL2, SH3RF2, SHC4, SHROOM3, SHROOM4, SIDT1, SIL1, SIM1, SIPA1L2, SKAP1, SLC10A4, SLC14A2, SLC15A1, SLC16A14, SLC16A6, SLC16A7, SLC18A2, SLC1A1, SLC22A3,
SLC24A3, SLC25A21, SLC27A2, SLC27A6, SLC28A3, SLC2A14, SLC2A3, SLC30A10, SLC35F4, SLC38A11, SLC40A1, SLC44A3, SLC44A5, SLC45A1, SLC4A10, SLC4A4, SLC4A9, SLC5A8, SLC60A1, SLC6A12, SLC8A1, SLC9A7, SLCO2A1, SLCO3A1, SLCO4C1,
SLFN11, SLFN12, SLFN12L, SLFN13, SLIT3, SMIM3, SMIM36, SNAI1, SNAP25, SNCA, SNCAIP, SNTB1, SNX19, SOHLH2, SORBS2, SORCS1, SOWAHB, SOWAHC, SOX5, SP110, SP5, SP7, SPAG6, SPINT1, SPINT2,
SPOCK1, SPTB, SPTSSB, SQOR, SRCIN1, SRGAP3, SSUH2, ST6GALNAC2, ST6GALNAC5, ST8SIA2, ST8SIA4, STAC, STARD4, STARD6, STAT4, STAT5A, STC1, STEAP2, STING1, STK31, STK32A, STMND1, STRC, STRCP1, STXBP6,
STYK1, SULT1C2, SUSD3, SVIL, SVOPL, SYBU, SYNM, SYNPO, SYNPO2, SYT16, SYT9, SYTL1, TBC1D1, TBC1D5, TBX4, TBXT, TC2N, TCF4, TDRP, TEC, TESMIN, TFAP2E, TFCP2L1, TFPI, TGFA,
TGM2, THBS1, THNSL2, THPO, THSD4, THSD7A, TICAM1, TJP3, TLE6, TLR3, TLR5, TLX1, TM6SF1, TMBIM1, TMCC3, TMEM100, TMEM130, TMEM132E, TMEM154, TMEM178A, TMEM200B, TMEM200C, TMEM229B, TMEM72, TMEM74,
TMTC2, TNFAIP8, TNFRSF10A, TNFRSF10B, TNFRSF10C, TNFRSF10D, TNFRSF11A, TNXA, TNXB, TOX3, TP53TG5, TPD52L1, TRANK1, TRERF1, TRIB1, TRIB2, TRIM10, TRIM15, TRIM46, TRIM54, TRIM7, TRPC4, TRPM3, TRPV5, TRPV6,
TSHR, TSLP, TSPAN8, TTC23L, TTC34, TTC39A, TTC6, TTC9, TTLL6, TTN, TUBG2, TWIST1, TXK, TXLNB, UBE2L6, ULBP1, ULBP2, ULBP3, ULK2, UNC5C, UPP2, UQCRFS1, UQCRFS1P1, USH1G, VAMP5,
VAMP8, VAT1L, VCAN, VEPH1, VGLL3, VSTM2B, VWA2, VWA5B1, VWDE, WDR86, WIF1, WIPF3, WNT16, WNT4, WNT7B, WNT8B, XKRX, ZBTB16, ZBTB20, ZC2HC1C, ZFP14, ZFP28, ZFP30, ZFP36, ZFP82,
ZIK1, ZKSCAN7, ZMAT3, ZNF117, ZNF160, ZNF221, ZNF235, ZNF25, ZNF260, ZNF284, ZNF329, ZNF347, ZNF354C, ZNF382, ZNF383, ZNF385B, ZNF420, ZNF426, ZNF429, ZNF438, ZNF45, ZNF471, ZNF486, ZNF490, ZNF493,
ZNF506, ZNF557, ZNF558, ZNF566, ZNF569, ZNF582, ZNF583, ZNF585A, ZNF585B, ZNF595, ZNF600, ZNF607, ZNF665, ZNF667, ZNF670, ZNF679, ZNF708, ZNF711, ZNF716, ZNF718, ZNF722, ZNF726, ZNF728, ZNF732, ZNF735,
ZNF780A, ZNF780B, ZNF790, ZNF804A, ZNF852, ZNF880, ZNF90, ZP3, ZSCAN18
